Set: swim bladder inflation (GO:0048798)
Species: Danio rerio
Database: FishEnrichr library GO Biological Process GeneRIF Predicted zscore
Set type: genes predicted for the term from their co-expression with genes already linked to it

Genes (75):
- abcc4 (ATP binding cassette subfamily C member 4 (PEL blood group))
- agt (angiotensinogen)
- aldh1l1 (aldehyde dehydrogenase 1 family, member L1)
- aldh7a1 (aldehyde dehydrogenase 7 family, member A1)
- angptl3 (angiopoietin like 3)
- apoa4b.1 (apolipoprotein A4 b, tandem duplicate 1)
- apoba (apolipoprotein Ba)
- aqp8a.1 (aquaporin 8a, tandem duplicate 1)
- ar (androgen receptor)
- cat (catalase)
- cdo1 (cysteine dioxygenase, type I)
- cldn15lb (claudin 15-like b)
- csad (cysteine sulfinic acid decarboxylase)
- cxadr (CXADR cell adhesion molecule)
- cyp1a (cytochrome P450, family 1, subfamily A)
- cyp27b1 (cytochrome P450 family 27 subfamily B member 1)
- cyp3a65 (cytochrome P450, family 3, subfamily A, polypeptide 65)
- dio1 (iodothyronine deiodinase 1)
- dio2 (iodothyronine deiodinase 2)
- eepd1 (endonuclease/exonuclease/phosphatase family domain containing 1)
- elovl2 (ELOVL fatty acid elongase 2)
- ephb4b (eph receptor B4b)
- esr2a (estrogen receptor 2a)
- esr2b (estrogen receptor 2b)
- ezra (ezrin a)
- f10 (coagulation factor X)
- fgf19 (fibroblast growth factor 19)
- fn1b (fibronectin 1b)
- foxa2 (forkhead box A2)
- foxa3 (forkhead box A3)
- ftr82 (finTRIM family, member 82)
- furina (furin, paired basic amino acid cleaving enzyme a)
- gamt (guanidinoacetate N-methyltransferase)
- gapdh (glyceraldehyde-3-phosphate dehydrogenase)
- gata6 (GATA binding protein 6)
- gcgra (glucagon receptor a)
- ghrb (growth hormone receptor b)
- gpx4a (glutathione peroxidase 4a)
- hamp (hepcidin antimicrobial peptide)
- hnf1ba (HNF1 homeobox Ba)
- hsd17b4 (hydroxysteroid 17-beta dehydrogenase 4)
- igf1 (insulin like growth factor 1)
- igf2b (insulin like growth factor 2b)
- igfbp1a (insulin like growth factor binding protein 1a)
- igfbp2a (insulin like growth factor binding protein 2a)
- ihha (Indian hedgehog signaling molecule a)
- kcng4b (potassium voltage-gated channel modifier subfamily G member 4b)
- leg1.1 (liver-enriched gene 1, tandem duplicate 1)
- leg1.2 (liver-enriched gene 1, tandem duplicate 2)
- maoa (monoamine oxidase a)
- met (MET proto-oncogene, receptor tyrosine kinase)
- mthfd1b (methylenetetrahydrofolate dehydrogenase (NADP+ dependent) 1b)
- mttp (microsomal triglyceride transfer protein)
- myo1b (myosin IB)
- npc1 (Niemann-Pick disease, type C1)
- onecutl (one cut domain, family member, like)
- osbpl2b (oxysterol binding protein-like 2b)
- pgrmc1 (progesterone receptor membrane component 1)
- pllp (plasmolipin)
- plxnb2a.1 (plexin b2a, tandem duplicate 1)
- rbp4 (retinol binding protein 4, plasma)
- rhoua (ras homolog family member Ua)
- sdc2 (syndecan 2)
- shbg (sex hormone-binding globulin)
- slc16a1b (solute carrier family 16 member 1b)
- slc16a7 (solute carrier family 16 member 7)
- slc26a2 (solute carrier family 26 member 2)
- slc31a1 (solute carrier family 31 member 1)
- slco1d1 (solute carrier organic anion transporter family, member 1D1)
- sod1 (superoxide dismutase 1, soluble)
- tfa (transferrin-a)
- tfr2 (transferrin receptor 2)
- tm4sf4 (transmembrane 4 L six family member 4)
- tm4sf5 (transmembrane 4 L six family member 5)
- tp53bp2a (tumor protein p53 binding protein, 2a)
